Organism: Homo sapiens
Source: Enrichr library Rummagene signatures
Set type: gene sets mined from supplementary tables of open-access papers
Resource: https://rummagene.com/

Labelled down (94):
ARID5A ARRDC2 ATF7IP2 BACH2 BCL11B BCL3 BIRC3 CCNT1 CCR4 CCR7 CD83 CHD1 CNOT6L CREM CTSG DCTN6 DDX6 DEFA5 DHRS3 DNLZ ELANE FBXL3 FBXO32 FCGR3A FCGR3B
FOSL2 G3BP2 GPR132 HBA1 HBA2 HBB HBD HBP1 HIF1A HLA-DRA KCNQ1 KDM6B KLHL24 KRT1 LYPD3 LYZ METRNL MPO MXI1 MYB NAMPT NFE2L2 NINJ1 NOL11 NR1D2
NR4A2 OSER1 PAFAH1B2 PAG1 PASK PDE4D PER1 PFKFB3 PIK3CA PIK3R1 PPP1CB PRTN3 RAB21 RAPGEF6 REST RNF125 RPL21 RPS26 RPS26P11 S100A8 S100A9 S100B SAMSN1 SC5D SDCBP
SELENON SERINC1 SESN1 SESN3 SETD1B SGTB SLC25A37 SLC2A14 SLC2A3 SPEN SRGN TAMALIN TCP11L2 TGFBR2 TGIF1 TMEM204 TRMO YPEL5 ZBTB18

Set: PMC4636226-pone.0141171.s004.xls-Genes Down mRNA-Unnamed 24
Study: PMC4636226
